GO term: nephron tubule development
Species: Xenopus laevis
Database: Gene Ontology annotations
Description: The progression of a nephron tubule over time, from its initial formation to the mature structure. A nephron tubule is an epithelial tube that is part of the nephron, the functional part of the kidney.
Identifier: GO:0072080
Parent terms: is a renal tubule development; is a nephron epithelium development
Child terms with annotated genes: pronephric nephron tubule development (14); proximal tubule development (5); distal tubule development (4); loop of Henle development (1); nephron tubule morphogenesis (9); metanephric nephron tubule development (1)
Aspect: biological process
Evidence codes: IGI genetic interaction; IMP mutant phenotype

Genes annotated directly (2):
- lhx1.L (LIM homeobox 1 L homeolog): acts upstream of or within, IGI with pdzk1ip1.S PMID:19909807
- zfp36l2.L (ZFP36 ring finger protein-like 2 L homeolog): acts upstream of or within, IMP PMID:12914788

Further genes annotated to more specific terms (17):
- fgf1.L (fibroblast growth factor 1 L homeolog)
- fzd8.L (frizzled class receptor 8 L homeolog)
- gdnf.L (glial cell derived neurotrophic factor L homeolog)
- hey1.S (hes related family bHLH transcription factor with YRPW motif 1 S homeolog)
- invs.L (inversin L homeolog)
- irx1.L (iroquois homeobox 1 L homeolog)
- irx1.S (iroquois homeobox 1 S homeolog)
- irx3.L (iroquois homeobox 3 L homeolog)
- lmx1b.S (LIM homeobox transcription factor 1, beta, gene 1 S homeolog)
- mecom.S (MDS1 and EVI1 complex locus S homeolog)
- pax8.L (paired box 8 L homeolog)
- pdzk1ip1.S (pdzk1 interacting protein 1 S homeolog)
- tcf21.L (transcription factor 21 L homeolog)
- tfap2b.L (transcription factor AP-2 beta L homeolog)
- ube2d4.L (ubiquitin conjugating enzyme E2 D4 L homeolog)
- wnt4.L (Wnt family member 4 L homeolog)
- wt1.S (WT1 transcription factor S homeolog)
